Gene list: SW1116
Species: Homo sapiens
Database: Harmonizome dataset CCLE Cell Line Gene Expression Profiles
Set type: cell line
Association: gene-cell line associations by differential expression of gene across cell lines
Measurement: gene expression by microarray

High expression (485):
OR7A10, LOC1720, OR5J2, LOC100505782, RFPL3, DPH7, KRT23, LOC100507384, LINC01558, HOXB1, FER1L6-AS1, KCNQ1OT1, KRT76, IQCF5, LOC100289230, MIGA2, SLC22A24, LOC100288152, CIMIP2B, KRTAP2-4, ABCC6, SPAM1, SURF1, LOC644656, ATP10B,
SNAPC4, MAGEB3, KCNH4, TRAV21, RALGPS1, SLC2A8, MROH2B, PPP1R14D, C3orf85, ZMYM5, OR12D2, HOTTIP, ENTR1, SURF6, PER3P1, CCDC13, DMRTA1, LOC100286922, GRIN2B, LINC00593, AGPAT2, SAPCD2, CACNG5, SPATA3, LOC100505635,
LOC441179, DDX31, VSIG10, PROSER3, MIPEP, CCL24, TIPARP-AS1, OR12D3, SLC6A20, GSC2, DNAJB8-AS1, SLC5A2, GLB1L2, ANKRD31, SH3RF2, RNF170, AFDN-DT, SAMD3, LOC100506557, POFUT1, WDR90, ATXN3L, STYXL2, CDHR2, LOC100507461,
USPL1, MAMDC4, EFCC1, TMEM161B, IL22RA1, CENATAC, MPHOSPH8, WNT11, SPOUT1, DNAJC5G, SIGLEC1, RELL2, RHO, SPATA13, CIMIP6, KLHL31, PIGG, DIO3OS, TECTB, PDYN, NUP214, ARHGEF37, DKFZP434A062, EFNA2, LOC440704,
LOC100506526, CDK7, KNG1, NSMF, LOC100507156, ABO, EPS8L3, DELE1, TM4SF20, GPX3, HAO1, NOXA1, ZFYVE27, ADGRF2P, EDAR, CHRND, PRELID2, TRIM66, OR10H3, MUC17, PPP1R26, OR2L2, BICDL2, PLEKHN1, ATP9A,
TRAV40, GATD1, SPATA31H1, LEP, GAK, ISM2, GRIN1, PTGES2, LOC285740, GET4, LUZP4, FAM217A, USP29, SNHG7, TMEM106B, ARRDC1, MARVELD2, CLCN2, PAXX, PLEKHG6, LOC100507530, ENTPD2, C5orf63, OR1G1, SLC10A1,
PRAP1, LLGL2, RPUSD1, PWRN1, TTLL13, SYCN, WDR73, LY6G6E, SHROOM4, ABCB11, BTNL3, KRTAP4-6, SYNDIG1L, MSLN, ZMYND19, ASIC4, TRAV8-6, MYO15B, IGF2-AS, ANO9, PTRH1, LY6G6D, ADAP1, SNHG4, ARL14,
GPR50, OR1D2, NXPE4, ZNF154, NR1D1, ITGAD, GCNT3, DIO3, SSUH2, POU5F1P3, DNAJC9-AS1, ZNF502, OR1C1, NMUR2, ARHGAP27, SLC12A2, ARSF, ATP6V1C2, BRD8, DEFB123, PDPK1, CARNS1, NHERF4, CIBAR1-DT, XPO4,
APOBEC3D, KRT74, OSTM1-AS1, KRT20, MICU2, LINC00525, ABHD12B, ITIH6, FRMD1, RNF43, LOC100271832, SPATA19, RAD50, LOC284294, CDH9, CYP4A11, TMEM174, SIRAL2, PPP1R2C, LOC100507351, NKAIN3, ZNF767P, PRR23E, FGF6, LOC100506446,
KCNT1, FSCB, PCDH1, ANKHD1, HMGA1P4, SLC28A1, CELA1, LINC02875, SRD5A2, KRT32, OR5I1, HPGD, VWA3B, SLC10A2, LPIN2, GALNT8, NOXRED1, GARNL3, CYP3A4, MMP7, AIPL1, KRTAP3-1, LOC285768, ASCL3, NODAL,
ASPG, KLK6, CSNK1A1P1, C9orf163, SDR16C5, MISP, PCSK6, CYP3A5, DIRC1, ZNF414, GUCA2A, CASP5, FAM170B, CEP170B, NEK8, ZNF295-AS1, GPHA2, TREML1, CEACAM3, SLC7A7, MTIF3, LOC284933, APOBEC1, ANXA11, LINC01618,
HEPH, CACNG1, DKK4, LMOD3, N4BP2L2, TMEM45B, ACSL5, TMPRSS6, MAST2, CDH17, LINC00347, OR8D1, ZDHHC12, QSOX2, TRIM67, KRT40, CHRNA10, FBP2, CD163, BHLHE23, SLC7A9, F9, CD209, GPR21, NEU4,
A4GNT, C16orf78, GALNT5, ISX, GPR35, NOP14-AS1, GNAO1-AS1, PLA2R1, LOC100506371, CDX1, IL25, MYH4, SI, MOGAT3, LENEP, LOC100507477, ADRB3, LOC284379, GABRE, CRYBG2, BEND2, NIT2, ABCA11P, OSBPL7, CEL,
SRGAP3-AS2, NT5DC4, ZDHHC20, LINC00308, LINC00208, EXOC3L4, USH1C, DPEP1, GRM6, SLCO1C1, SEC16A, MAPK15, PAN3-AS1, HSPBAP1, MUC20, ITPK1-AS1, ZNF514, SERINC5, GPBAR1, TMC5, MYL2, ARL10, MADCAM1, DMRTB1, MMD2,
PCCA, TBATA, TRUB2, LOC93432, EDF1, BMP4, CGREF1, B4GALNT3, TAF1D, LMTK1, CDX2, RBP3, ZBTB20, TSC1, EHMT1, MIXL1, GUCY2C, PKDCC, TMEM250, RPA4, EPHA1, C1QC, CAMKK1, NPFFR1, GUCY2D,
PDXK, IL17C, TSC22D1-AS1, LCE3D, DDX27, PTK6, AKAP1, C17orf78, NHEG1, DNAH12, MAPT-AS1, WDR5B, DNAH3, TRIM31, SLC38A5, ACVR1B, GAST, PRKACG, SPATA46, TRAP1, LINC00174, PERP, ARHGEF38, NPAP1, DEFB132,
TRPM5, SLC27A4, SPMIP9, TEX101, POU2AF2, SLC26A3, INE1, LOC100506302, TSPO2, PALD1, VWA3A, LOC400099, BPIFB6, ANKMY2, NTSR2, EVPL, FLJ25758, NOBOX, LOC100272217, NT5C3A, BCL2L15, TCOF1, DNPEP, NUDT13, LINC00029,
AMELY, ADGRG7, C3orf49, PDCD1, GALNT6, MST1R, P2RX2, CHIA, KIF2B, HNF4A, CFAP61, TRIM52, PRG3, CIRBP-AS1, SLC5A1, C1orf94, DEFA6, SPTAN1, LOC100506319, PDE6H, GLP1R, NDOR1, LINC00543, GPIHBP1, RPL13AP17,
XRCC2, SLC67A1, CACNG4, DHX32, FAM169BP, MMP25, TNR, KLK9, AKAP13, HPDL, SRRM2, OR1J4, B3GALT5, DGKQ, MRPL57, LRRC66, CLDN3, USP36, P2RX6, CHP2, TMC2, ZNF600, RAX2, GPX5, LINC00309,
IGKV4-1, KRTAP13-1, ZNF503-AS1, PABPC1L, ACOT11, LOC401134, FOLR2, HHLA2, ANXA4, CFAP47

Low expression (248):
CHRM4, HACE1, ASF1A, LOC645188, CNOT7, PTAR1, MED20, PRUNE1, VPS37A, ATP6V1B2, DDX59, XPO7, WDR26, KLHL20, WDR7, OAZ2, KAT2B, MPC2, IER3IP1, TCAM1P, ARPP19, RFK, PI4KB, RRM2B, SUMO1,
HSDL1, DCTN6, STX6, NUCB2, PRKAR1A, CHMP7, ZBTB41, NOP10, SMIM13, MIGA1, COL21A1, MSTN, KIR2DL3, PHTF2, TTI2, EXOSC6, HDIP1, PPOX, PSMD10, CCDC28B, ARK2N, IKBIP, CCDC167, TOR1AIP1, HSF2,
ATRN, NDUFS5, GABARAPL2, MIR497HG, NUCB1, SEC22B, PEX19, ZSCAN22, ELP3, RAB18, SLC12A1, FTO, BNIP3L, PTOV1, VKORC1, CCDC83, PDCL, GET1, ENSA, CARNMT1, DPM3, SEC22C, ZNF274, SS18, MARK4,
PHF3, C18orf54, ABHD8, CEP57L1, RO60, PDE6D, SRP14, CYB5R1, TPGS2, MRPL55, ZNF271P, C4orf46, RNF115, HESX1, FAM20B, ZNF24, TSLIG3B, ZNF319, C8orf58, KLHL12, SNIP1, UROD, PEX11B, EXOC2, EID2,
AMZ2P1, PPP6C, FZD1, KIAA0513, ZNF624, TIMM29, LEPROTL1, UQCR10, PABIR1, CEP85L, CAMTA1, AFG2A, TIPRL, SCPEP1, F2, NIPSNAP1, PIK3C3, PRCC, ARNT, RAB14, AIP, BPNT1, SIKE1, CLSPN, RIMOC1,
SAMTOR, DSTYK, NFATC3, RPS6KC1, NRAS, ATXN10, TRAPPC5, SLC52A1, CKLF, NKX2-1-AS1, CLDND1, TATDN3, ATF2, ZMYM4, DCAF6, SMAD2, NDRG3, SSR2, EXOC5, APPL1, DESI2, RPRD1A, SOAT1, TAF1L, MBD5,
SKA1, NUCKS1, ERI3, UQCC2, TMEM268, DNAI3, STAU2, UBE2M, TAF11, HAX1, LMAN1, HLA-F-AS1, ELAVL1, TBCB, LSM10, ATG4A, ZHX3, LANCL1, DEDD, RIT1, PSMB7, C2CD3, KPNA6, B9D2, IL3,
TSNAX, RAB8B, TMX3, FXN, EID1, ARPC5, UAP1, SMAD9, TTC33, C14orf39, EID2B, CDC73, SMG8, SEC24D, ABHD17B, EVL, MYL4, CEP78, MYO5A, MIA3, GUSBP11, ATAD3C, PSMB4, ZYG11B, POLR3F,
LOC100505841, NEIL2, C2orf76, MRPS14, LRGUK, XPR1, PEX2, RFPL3S, RFX7, MED29, TCEA2, BLOC1S6, ZFAND5, TGFBR1, CDC50A, EEF2K, RAB23, BBS4, CTDSPL2, TBCC, RC3H2, SNAPIN, TMEM135, BET1, IGSF21,
CAPN7, ACSBG2, CATSPERD, LYG1, INTS9, SMC5, NOX4, SP4, SSBP2, MEAF6, RNF111, HPF1, BTF3L4, LNPK, MRPS21, PTP4A1, ZSCAN26, JARID2, RXRB, HCFC2, EMC4, BPGM, NDUFA1
